GO term: regulation of telomere maintenance via telomerase
Species: Gallus gallus
Database: Gene Ontology annotations
Description: Any process that modulates the frequency, rate or extent of the addition of telomeric repeats by telomerase.
Identifier: GO:0032210
Parent terms: is a regulation of telomere maintenance via telomere lengthening; is a regulation of DNA biosynthetic process
Regulates: regulates telomere maintenance via telomerase
Child terms with annotated genes: negative regulation of telomere maintenance via telomerase (12); positive regulation of telomere maintenance via telomerase (5)
Aspect: biological process
Evidence codes: IBA biological aspect of ancestor; IEA electronic annotation

Genes annotated directly (4):
- ATM (ATM serine/threonine kinase): involved in, IEA
- POT1 (protection of telomeres 1): involved in, IBA; IEA
- TERF2 (telomeric repeat binding factor 2): involved in, IBA
- TNKS (tankyrase): involved in, IEA

Further genes annotated to more specific terms (13):
ACD, DCP2, EXOSC10, GN3L, HNRNPU, NAT10, PARN, PIF1, PINX1, PTGES3, STN1, TEN1, TERF1
